Gene list: regulation of osteoblast differentiation
Species: Homo sapiens
Database: Harmonizome dataset GO Biological Process Annotations 2025
Description: Any process that modulates the frequency, rate or extent of osteoblast differentiation. (Gene Ontology, GO_0045667)
Link: http://amigo.geneontology.org/amigo/term/GO:0045667
Set type: biological process
Association: gene-biological process associations from curated gene annotations
Measurement: association by literature curation

Genes (93):
- BMP6 (bone morphogenetic protein 6)
- CITED1 (Cbp/p300 interacting transactivator with ED-rich tail 1)
- YAP1 (Yes1 associated transcriptional regulator)
- IGF1 (insulin like growth factor 1)
- LRP3 (LDL receptor related protein 3)
- HEMGN (hemogen)
- WNT4 (Wnt family member 4)
- SUFU (SUFU negative regulator of hedgehog signaling)
- PTCH1 (patched 1)
- FGFR2 (fibroblast growth factor receptor 2)
- WWTR1 (WW domain containing transcription regulator 1)
- FGF23 (fibroblast growth factor 23)
- BMP4 (bone morphogenetic protein 4)
- GDF10 (growth differentiation factor 10)
- NOG (noggin)
- SOX9 (SRY-box transcription factor 9)
- NOCT (nocturnin)
- SMOC1 (SPARC related modular calcium binding 1)
- SMAD5 (SMAD family member 5)
- RANBP3L (RAN binding protein 3 like)
- PRMT3 (protein arginine methyltransferase 3)
- ZHX3 (zinc fingers and homeoboxes 3)
- IPO7 (importin 7)
- ERFE (erythroferrone)
- REST (RE1 silencing transcription factor)
- BMP7 (bone morphogenetic protein 7)
- SMAD6 (SMAD family member 6)
- BMPR2 (bone morphogenetic protein receptor type 2)
- ACVR2B (activin A receptor type 2B)
- IL6 (interleukin 6)
- BMPR1A (bone morphogenetic protein receptor type 1A)
- BMPR1B (bone morphogenetic protein receptor type 1B)
- MEF2C (myocyte enhancer factor 2C)
- WNT3 (Wnt family member 3)
- IL6R (interleukin 6 receptor)
- TNFAIP6 (TNF alpha induced protein 6)
- TENT5A (terminal nucleotidyltransferase 5A)
- DDR2 (discoidin domain receptor tyrosine kinase 2)
- GSK3B (glycogen synthase kinase 3 beta)
- SCUBE3 (signal peptide, CUB domain and EGF like domain containing 3)
- SEMA4D (semaphorin 4D)
- ACVR2A (activin A receptor type 2A)
- LIMD1 (LIM domain containing 1)
- NPNT (nephronectin)
- FERMT2 (FERM domain containing kindlin 2)
- PPARG (peroxisome proliferator activated receptor gamma)
- RUNX2 (RUNX family transcription factor 2)
- ATRAID (all-trans retinoic acid induced differentiation factor)
- TMEM119 (transmembrane protein 119)
- TMEM64 (transmembrane protein 64)
- PTEN (phosphatase and tensin homolog)
- RIOX1 (ribosomal oxygenase 1)
- LTF (lactotransferrin)
- NELL1 (neural EGFL like 1)
- ATF4 (activating transcription factor 4)
- WNT7B (Wnt family member 7B)
- PTK2 (protein tyrosine kinase 2)
- DDX5 (DEAD-box helicase 5)
- CCN4 (cellular communication network factor 4)
- TNN (tenascin N)
- PPP3CA (protein phosphatase 3 catalytic subunit alpha)
- BAMBI (BMP and activin membrane bound inhibitor)
- PRKCA (protein kinase C alpha)
- PRKD1 (protein kinase D1)
- CHRD (chordin)
- ACVR1 (activin A receptor type 1)
- MEN1 (menin 1)
- FFAR4 (free fatty acid receptor 4)
- TWIST1 (twist family bHLH transcription factor 1)
- TWIST2 (twist family bHLH transcription factor 2)
- DNAI3 (dynein axonemal intermediate chain 3)
- NBR1 (NBR1 autophagy cargo receptor)
- TP63 (tumor protein p63)
- FBN2 (fibrillin 2)
- GREM1 (gremlin 1, DAN family BMP antagonist)
- HDAC7 (histone deacetylase 7)
- CRIM1 (cysteine rich transmembrane BMP regulator 1)
- CDK6 (cyclin dependent kinase 6)
- NOTCH1 (notch receptor 1)
- SKI (SKI proto-oncogene)
- CTNNBIP1 (catenin beta interacting protein 1)
- SNAI2 (snail family transcriptional repressor 2)
- RORB (RAR related orphan receptor B)
- SOS1 (SOS Ras/Rac guanine nucleotide exchange factor 1)
- IFITM1 (interferon induced transmembrane protein 1)
- TMEM53 (transmembrane protein 53)
- SUCO (SUN domain containing ossification factor)
- IL6ST (interleukin 6 cytokine family signal transducer)
- FBXO5 (F-box protein 5)
- FZD1 (frizzled class receptor 1)
- TRPM4 (transient receptor potential cation channel subfamily M member 4)
- SOX11 (SRY-box transcription factor 11)
- LRP5 (LDL receptor related protein 5)
